GO term: pyrimidine ribonucleotide catabolic process
Species: Escherichia coli K-12
Database: Gene Ontology annotations
Description: The chemical reactions and pathways resulting in the breakdown of a pyrimidine ribonucleotide, a compound consisting of nucleoside (a pyrimidine base linked to a ribose sugar) esterified with a phosphate group at either the 3' or 5'-hydroxyl group of the sugar.
Identifier: GO:0009222
Synonyms: pyrimidine ribonucleotide breakdown; pyrimidine ribonucleotide catabolism; pyrimidine ribonucleotide degradation
Parent terms: is a pyrimidine nucleotide catabolic process; is a pyrimidine ribonucleotide metabolic process; is a ribonucleotide catabolic process
Child terms with annotated genes: TTP catabolic process (1); UMP catabolic process (3); UTP catabolic process (1)
Aspect: biological process
Evidence codes: IBA biological aspect of ancestor

Genes annotated directly (1):
- yjjG (pyrimidine 5'-nucleotidase YjjG): involved in, IBA

Further genes annotated to more specific terms (4):
- mazG (nucleoside triphosphate pyrophosphohydrolase)
- umpG (broad specificity 5'(3')-nucleotidase and polyphosphatase)
- umpH (UMP phosphatase)
- udp (uridine phosphorylase)
